amoxicillin
Homo sapiens, DSigDB

Evidence: approved drug, PubChem bioassay activity

Targets (8):
- CYP1A2 (cytochrome P450 family 1 subfamily A member 2)
- CYP2C19 (cytochrome P450 family 2 subfamily C member 19)
- CYP2C9 (cytochrome P450 family 2 subfamily C member 9)
- CYP2D6 (cytochrome P450 family 2 subfamily D member 6 (gene/pseudogene))
- CYP3A4 (cytochrome P450 family 3 subfamily A member 4)
- POLH (DNA polymerase eta): Potency 37.933 uM
- POLK (DNA polymerase kappa): Potency 50.1187 uM
- PSIP1 (PC4 and SRSF1 interacting protein 1)
